Disease: Cardiopulmonary Arrest
Species: Homo sapiens
Database: DisGeNET, all sources
UMLS: C0600228
Class: Pathologic Function

Score 0.3 or more (3):
- TNF (tumor necrosis factor)
- IFNG (interferon gamma)
- INS (insulin)

Score 0.1 to 0.3 (13):
IL18 ITPR1 CCL5 ABCC8 DYNLL1 TRPM4 SLC25A20 GPX4 HBB KIT LAMP2 TSPYL1 SLC2A10
